Organism: Aspergillus nidulans FGSC A4
Source: Gene Ontology annotations
Aspect: cellular component
Evidence codes: IBA biological aspect of ancestor; IEA electronic annotation

Genes annotated directly (4):
- ANIA_03098 (AAA family ATPase SEC18): is active in, IBA
- ANIA_10442 (putative Rho guanyl nucleotide exchange factor): located in, IEA
- PSD2: located in, IEA
- ANIA_00706 (protein usoA): is active in, IBA

Further genes annotated to more specific terms (22):
ANIA_01076, ANIA_01229, ANIA_01620, ANIA_01969, ANIA_02626, ANIA_03692, ANIA_03841, ANIA_04281, ANIA_04395, ANIA_04716, ANIA_05347, ANIA_05705, ANIA_05915, ANIA_07534, ANIA_07562, ANIA_07672, ANIA_08809, ANIA_08986, ANIA_10265, ANIA_10313, ANIA_11141, tlgB

GO term: Golgi stack
The set of thin, flattened membrane-bounded compartments, called cisternae, that form the central portion of the Golgi complex. The stack usually comprises cis, medial, and trans cisternae; the cis- and trans-Golgi networks are not considered part of the stack.
Identifier: GO:0005795
Synonyms: Golgi cisternae
Parent terms: is a Golgi apparatus subcompartment
Child terms with annotated genes: Golgi cisterna (22)
